Organism: Bos taurus
Source: Gene Ontology annotations
Aspect: biological process
Evidence codes: ISS sequence or structural similarity

Genes annotated directly (2):
- HNRNPA2B1 (heterogeneous nuclear ribonucleoprotein A2/B1): involved in, ISS
- YBX1 (Y-box binding protein 1): involved in, ISS

GO term: miRNA transport
The directed movement of microRNA (miRNA) into, out of or within a cell, or between cells, or within a multicellular organism by means of some agent such as a transporter or pore.
Identifier: GO:1990428
Synonyms: microRNA transport
Parent terms: is a RNA transport
